Thalamus
Homo sapiens, Harmonizome dataset BioGPS Human Cell Type and Tissue Gene Expression Profiles

The largest subdivision of the diencephalon that consists chiefly of an ovoid mass of nuclei in each lateral wall of the third ventricle and functions in the integration of sensory information. (BRENDA Tissue and Enzyme Source Ontology, BTO_0001365)

Set type: cell type or tissue
Association: gene-cell type or tissue associations by differential expression of gene across cell types and tissues
Measurement: gene expression by microarray

High expression (549):
RIMS3, SLC17A6, EPN3, ANKRD34C, PTPN3, ADAM23, CPNE9, STUM, CPNE4, DNM3, NLGN3, SHOX2, TCF7L2, CNTN2, OPRD1, RGS16, KCNQ4, OLFM3, SEZ6L, CNDP1, PITPNM1, PNMA3, CNNM2, NAT14, RAB3A,
NKX6-2, EXTL2, ADCY8, SLC25A14, PCP4, SHISAL1, VPS35L, NACAD, SLC24A3, ARHGAP44, FAM3A, PFDN1, NEFM, EXTL3, BRD7P3, CLCN4, HARS1, SNCG, PARD6A, HSPA12A, TCEAL7, INA, DNER, CARTPT, PGAP4,
GABBR1, RAP1GDS1, CAPN3, NRSN2, TSC22D4, ACOT7, ZNF671, RNF175, STXBP6, INKA2, CIT, EXTL1, AIFM3, GALNT14, CRH, PPP1R17, GNG13, CST5, HTN3, LTB4R2, MAST1, HTN1, STS, COL9A2, PVALB,
FLYWCH1, ABCF3, PLCB4, MYH13, TRPM2, PTPRM, VAMP1, SYNJ2, TTC1, CDH6, ADARB1, CD99L2, NEFL, B3GAT1, FOLH1B, SIPA1L2, PICK1, KIAA0319, KNDC1, TENM4, DIPK1A, OLIG2, DPP6, SLC48A1, ARHGEF17,
GPR153, PDZD7, ZNF787, TTYH2, SLC2A4, EVI5L, MOG, POF1B, CLTC, CPNE7, MID1IP1, DAAM2, PRXL2A, ACSBG1, NUDT3, SCOC, LPAR1, SLC25A44, KLK6, OMG, HOXB1, SNX10, NDRG4, HIP1R, PSD2,
FAM219A, RGS3, CALB2, ATP2A2, RETREG1, TFPT, ZNF343, ERMN, TUBB7P, LHPP, SMR3B, MUC7, STATH, CST1, CST2, PRB4, ZIC1, CPNE6, ATL1, KIT, EHD3, KMT5A, PADI2, ENHO, CDR2L,
COPS7A, INPP5A, CA6, MAPK10, APLP1, CACNG5, MMP24, SLC44A1, MAP6D1, PITPNA, STK39, ARL3, ITPKB, MRPL52, TK2, CGREF1, TPI1, RNF41, MAP3K9, TBKBP1, VRTN, C6orf47, ARHGEF11, FA2H, ABTB2,
EPB41L3, CTNNA2, KIF13B, LARP6, ATP5ME, GAP43, FAIM2, BAAT, HRH3, VSTM4, CACNA1G, APBB1, FOXH1, SCG2, NEDD8, TMTC4, SUSD4, TTLL7, CLMN, BCL2L2, PRB1, ATP13A2, BACE1, PTK2, QDPR,
ATP4B, SLC13A4, VSTM2L, INPP5F, TBCB, CTIF, UCHL1, CST4, ME3, PAQR6, IPO13, CEND1, PACS2, ZMAT4, FABP6, NALF1, ARHGDIG, C8B, SH3BGRL2, ENTREP2, HSPA8, TMX2, B3GAT3, TIAM1, MYRF,
DNAJC6, PRAF2, SCAMP5, ASTN2, SEPTIN4, HHATL, TANC1, SYNPR, GFAP, ADGRB1, HCN2, FBXO2, ADAM22, ELMO1, CBFA2T2, NTS, OSGIN1, SYT11, SYNGR3, COCH, TTR, CLCA4, CLCN6, RIN1, OPALIN,
TOM1L2, C2orf72, SEC61A2, MAPK11, MDH1, GJC2, ATP6V1E1, BCAS1, DYNC1I2, SYT2, LGI1, LRRC49, ACSL3, FSD1, ADORA1, CNNM1, ABHD6, BBOX1, TBC1D12, AKTIP, CBR1, NACC2, RNF220, JAM3, DCTN6,
ENPP2, EEIG1, SLC4A3, ACYP2, ACVRL1, TMEFF2, FEZ1, TULP1, UGT8, HAPLN2, GABRA5, PIP, ENTREP1, PPP2R5B, ENDOG, MRPL41, RCAN2, IGSF1, UNC5B, ASPA, PCSK6, SALL2, SCN1A, MCF2L, IGSF8,
SPTBN4, GMPR2, TPPP3, GPR158, NDUFA12, ZFYVE16, ARL8A, NDUFS2, CHST1, CPLANE2, ASIC1, COX7B, ETNPPL, KCTD17, PAIP2B, CDK14, PSEN2, SACS, PLLP, PPIA, SYP, CYCS, SUN2, NRCAM, VIPR2,
TJAP1, MYBPC1, GABBR2, MARCHF2, PLEKHN1, GALNT17, NTAQ1, SLC4A8, TMEM132A, ARSD, KIAA0232, GPRASP1, GPR37, ATP1A3, KRT81, UQCRH, TBC1D16, SOX10, AUH, TSPAN15, AGPAT1, ALDOA, SMIM29, AGPAT4, REEP2,
MARK4, MRPS7, EFHD1, WSCD2, MAP4, NDUFA13, BEST1, RUSC1, ATP2C1, SNAI1, TRIM37, GNG3, PPP1R11, MTCH1, FAM168A, CAMKV, CNP, NOX5, NRIP2, NTSR2, BRINP2, CDH22, SPOCK1, MGAT3, NPTX2,
SPOCK2, LRIG1, PLP1, SV2A, SHANK3, LPCAT4, L3MBTL1, GRM1, MVB12B, S100A3, S100B, MAN2A2, CRMP1, MLXIPL, SAMD14, CERCAM, ANLN, MT3, TF, PCDHAC1, MNMIP1, R3HCC1, SEPTIN8, GDE1, SLC20A2,
ZNF174, ITGB1BP1, COX5B, ZNF423, CHST8, NEFH, HR, ZNF205, NCEH1, MGST3, COX7C, CELF3, GPR12, REX1BD, TESK1, NCALD, MPC1, CLIP2, PRR4, ATRN, SH3GL3, FIS1, KRT85, LRRTM2, RBP7,
CRYBB2P1, TBCE, TCF15, CDS2, NEUROG1, CUX2, PDE8A, ITM2A, FOXL1, ZDHHC8BP, FAM222A, EPHA4, SLC6A1, NARS1, WLS, ZNF385A, OPN3, ESRRA, BSCL2, SMARCD3, SHTN1, GFOD2, PDE4DIP, TSPOAP1, TNS4,
TUBG2, NDUFS7, HECTD4, TNKS, ANKRD46, GOLGA7, C3orf36, GAD2, KCNQ3, CDK18, WHRN, IPCEF1, TRIL, OPCML, ADGRD2, CLDND1, RNFT2, OBP2A, GAB2, SS18L1, ADCYAP1, APC2, UXS1, OSBPL2, SPP1,
FUT9, PIP4K2A, SCARA3, ACTR1A, CA14, HSPA9, RTL8C, APBB3, EPS15, PGAM1, APOC2, TFE3, PEBP1, ARL8B, DBNDD1, TTC7B, GALNT11, SLC13A2, SPRYD3, SLC1A1, S100A1, MAP1A, RNF146, WBP2, TMPRSS9,
GNAZ, LRP3, SEC31B, OTUB2, ADIPOR2, EIF4G3, ADGRL3, ATP6V1B2, CHRNA3, SMG5, MASP2, EBI3, YWHAH, DSCAM, WWC1, RTKN, MRFAP1, GNAL, AKAP6, PLEKHB1, CYP4F2, PLXNB3, TPPP, PLAAT3, CORO6,
DNAJB2, SMOX, HSBP1, DOCK1, DTNBP1, PKM, BTBD3, NSG2, PIK3CB, SAP18, LDHB, RCE1, SDHA, SLC9A6, MICOS13, EPHB2, HCFC1R1, MLF2, ATRNL1, MKKS, MPRIP, SARS1, CALB1, ATP6V1C1

Low expression (164):
NKAPD1, USP10, LEMD3, YY1, CYP2R1, CELF1, LCMT2, BRD4, IL2RB, PCBP2, SRRM2, APBA3, BRD2, GTPBP8, H4C3, MRPL42, THAP12, TRIM25, GPA33, NUP107, PABPC3, USP39, SLC30A3, DNPEP, IRF6,
UIMC1, RPS21, PMS2P5, EEF2, MARCHF6, PHF21A, GTF2E1, CAPN7, ERLIN1, ZRANB2, SLC35F2, VGLL4, BICDL1, AAR2, TRIP4, DUSP11, ANKRD11, DLEU1, DSCR4, FAM120A, KMT2E, PABPC1, SLC27A3, SIAH1, TRMT2B,
TARBP2, RFTN1, TFDP1, RPLP1, DESI2, EIF4A1, DGUOK, ZNF148, H3C6, RPS14, MCMBP, FAM111A, TSC22D2, KHDRBS1, LOC440434, NXF1, RNF31, LPP, GTF3C2, RAP2B, PIAS1, RAB20, TMCO6, CHST4, GOLT1B,
AGO2, SINHCAF, BCS1L, MYL12A, VCF1, EIF4B, GNB2, RPUSD1, EIF4EBP1, LSM5, CRNN, FOXN3, RPL12, SHISA5, RPL13A, UBXN7, LSM6, ZNF562, MALAT1, NFYC, SYNCRIP, VCL, RPS9, TMEM248, PLSCR1,
ZC3H14, KDM5B, CHURC1, CORO1C, ARFGAP3, MKNK2, JUNB, SF3B6, FKBP11, ZBTB38, RPLP0, RPS8, GINM1, RACK1, IER5, TNPO1, ISG20L2, REV1, PRRC2C, AQR, SYF2, RPS19, RPS2, DNAJB6, FRAT1,
RPL18, HMGN4, CD38, SUSD6, DNASE1, ANXA11, CNOT7, RAP2C, ALX4, RPL9, SARNP, DRG2, RPS3, CAD, CFLAR, MLEC, PTMA, SLC2A4RG, CD3E, RC3H2, SEPTIN9, GNG5, ATP12A, NPM1, P4HA1,
PPP1R18, CCDC86, BTG1, DCP1B, PRRC1, R3HDM4, CACNA2D1, DKC1, REEP4, BNIP2, RPL35A, HNRNPUL1, DDX18, EEF1G
